microRNA set: GO0010863 positive regulation of phospholipase c activity
Species: Homo sapiens
Database: miEAA, miRWalk GO mature

microRNAs (29):
hsa-let-7b-5p, hsa-miR-100-5p, hsa-miR-103a-3p, hsa-miR-10a-5p, hsa-miR-124-3p, hsa-miR-133b, hsa-miR-140-5p, hsa-miR-146b-5p, hsa-miR-155-5p, hsa-miR-16-5p, hsa-miR-181b-5p, hsa-miR-181c-5p, hsa-miR-186-5p, hsa-miR-192-5p, hsa-miR-200b-3p, hsa-miR-200c-3p, hsa-miR-215-5p, hsa-miR-221-3p, hsa-miR-222-3p, hsa-miR-224-5p, hsa-miR-26b-5p, hsa-miR-296-3p, hsa-miR-32-5p, hsa-miR-335-5p, hsa-miR-34a-5p,
hsa-miR-424-5p, hsa-miR-503-5p, hsa-miR-744-5p, hsa-miR-92a-3p
